Organism: Mus musculus
Source: miEAA, TransmiR Transcription factors precursor

microRNAs (11):
mmu-mir-1291, mmu-mir-101c, mmu-mir-6899, mmu-mir-106b, mmu-mir-93, mmu-mir-1893, mmu-mir-3064, mmu-mir-704, mmu-mir-5620, mmu-mir-25, mmu-mir-6236

microRNA set: Sox4
